ZKSCAN3 (zinc finger with KRAB and SCAN domains 3)
Homo sapiens, ChEA3 tissue library, retina

Content: genes co-expressed with the factor in samples of this tissue

Co-expressed genes (300):
NPAP1 KCNV1 CCDC30 FCAR LILRB4 RP11-536C10.3 INO80C LINC00680 HLA-L AKR1B15 CCDC169 CTD-2311M21.2 FOXL2NB PATE4 KLRD1 HTN1 TCF23 MYOM3 CCDC125 IQCF3 NPB SPATA6L RP11-749H20.3 GADL1 ACSM2A
SLFN12L WHAMMP3 FCRL5 RP11-455G16.1 ORC4 CYB5R5 CYP46A1 FBXO15 SLC18A1 AC008072.1 TLR10 TMEM182 FSIP2 C12orf76 HNRNPA1P54 GRAMD4P3 ASTN2 TTC34 SIDT1 ARHGAP15 TESPA1 XAF1 RDH16 CASP10 SULT1B1
TMEM212 TBC1D8B APOL4 MTRFR SFT2D2 TNFRSF9 FRK SFTPB SIGLEC8 TMEM45A FIRRM ZSCAN30 TPTE2P2 HELB GYG2P1 MORC4 ANKRD36BP2 MYORG CYB5R4 LDHAL6CP EFCAB5 MAB21L3 OR4A14P ZNF19 PRDM7
SPTLC3 UTS2B MIPOL1 OLA1P3 RP11-526A4.1 SMIM31 PCDHA4 MYLK3 EFCAB12 F2RL3 SACK1F FBXO24 KPNA5 NXNL2 GOLGA2P11 GABRP BLOC1S6 HHLA1 KATNAL2 IYD RP5-1063M23.3 HTN3 REDIC1 CCDC122 KCNMB1
SPN EPPIN TCAF2 SRD5A1 CFAP107 RP11-1217F2.17 RP11-9J18.1 ODF2L AL138479.3 CIBAR2 ANKRD20A19P CYSLTR1 ALG11 RP11-307A17.2 ZNF670-ZNF695 PNLIPRP1 CPN2 ATXN3 FGF13 AP002962.1 DNAH3 SLC52A1 LIMS3 ZC3H11D ADGRF1
FAM47E ATP9B WHAMMP2 LINC02898 FAM228B NFX1 SLC35E3 CNR2 CTC-281F24.3 SPP2 ABO C8orf34 WDPCP GAPT GYPA TCEANC2 EFCAB3 PGBD2 MTND5P13 CFAP69 HLA-DQA1 NAALADL2 HYKK PTPRC WTIP
CFAP54 REL SCIN PLCXD3 TPTEP1 ASB3 CCDC144A RP11-226E21.4 FAM241A SLC22A2 MUC17 LCLAT1 HRG RP1-274L7.4 GSTO2 ZNF383 ALOX12P2 MTND5P32 C4orf36 CYP4F8 CYP3A5 CHP2 MS4A2 RP11-169L17.3 ANKRD26P1
DYNAP C4BPB RP11-504P24.3 C13orf42 AC004980.9 AMD1P4 ADAM32 HTRA4 RP11-402K9.1 CYP4A11 TRPM8 GBP4 ZNF773 TPM3P9 MTND6P19 ANXA13 KCNE4 TMEM154 ADAMTS4 RP5-1198O20.5 MUC3A DHRS2 MTCO1P46 MAS1 EPS15P1
CYP2C9 ZNF774 SHC4 KYNU CCDC90B ATP5F1AP10 SHISA9 TPCN2 HYAL4 SCGB3A2 ZNF480 POTEC USHBP1 KLF8 SLC2A5 OR7E94P INKA2 CACNB4 CLEC4E DIPK2B DELEC1 ZNF571 BMS1P17 NECTIN4-AS1 ACADSB
AL023806.1 VNN1 LRRC74B CMSS1 FGD5P1 INTU PPIAL4G ANKLE1 CA5A ERVW-1 PARP15 KIR3DX1 EFHC1 SCIMP IGSF6 ZNF471 ACSM2B CFAP92 PACRGL AC073065.3 TOGARAM2 FGD2 GLIPR1L2 CYP4F11 TPRXL
TMC2 ZNF519 OFCC1 TNIP3 SKINT1L RP4-569D19.5 RP11-566K19.12 ZNF556 C16orf54 ARHGAP28 SLAMF6 ABCA9 SLC27A5 CLN8 KIAA1328 SSX2 CHST6 NME7 POTEB HTR3B TEX9 RP11-153M7.3 AC008565.1 ABHD12B ZNF788P
MTND4LP30 SUCLG2P4 IDO2 IGFL2 SEC14L6 NEDD4 NADSYN1 APELA TMEM236 CCDC83 LMNTD1 TAC4 NBPF9 KLHL33 L2HGDH HHLA2 C2orf81 CLLU1 RP11-159F24.2 SLC19A4P SAMD3 SPINK9 CAPS2 MUC12 OLR1
